Disease: neurodevelopmental disorder with seizures, hypotonia, and brain imaging abnormalities
Species: Homo sapiens
Database: GenCC gene-disease validity submissions
Identifier: MONDO:0030063

Genes (2):
- EPB41L3 (erythrocyte membrane protein band 4.1 like 3): strong (autosomal recessive, PanelApp Australia) PMID:39292993
- GRM7 (glutamate metabotropic receptor 7): moderate (autosomal recessive, Ambry Genetics); strong (autosomal recessive, Labcorp Genetics (formerly Invitae)) PMID:27435318 PMID:28097321; strong (autosomal recessive, G2P) PMID:27435318 PMID:28097321; strong (autosomal recessive, PanelApp Australia) PMID:32248644 PMID:32286009
